# mechanosensation variant WBPhenotype:0000315

Organism: Caenorhabditis elegans
Source: WormEnrichr library Phenotypes WormBase 2018
Set type: genes associated with a phenotype

Genes (29):
osm-7, jnk-1, mec-6, clu-1, akt-1, rhgf-1, mtd-1, arf-5, mec-8, glp-1, lgc-55, lag-2, mec-12, osm-11, ldb-1, hipr-1, cav-1, atat-2, glr-1, mec-4, mec-15, unc-42, mec-17, gpa-12, tdc-1,
mec-5, unc-86, mec-10, lin-12
